Organism: Homo sapiens
Source: ChEA3, Enrichr query co-occurrence library
Content: the 300 genes that most often appear with the factor in gene lists submitted for enrichment analysis

Co-occurring genes (299):
ZNF676 ZNF257 CXCL10 FGFR1 PCDHB16 ZNF492 ZNF560 EGR1 RYR2 ZNF117 NCOA3 ZNF626 PXDN PEG3 AURKB ADGRV1 TTN FAT4 ZNF728 PCLO ZNF91 ZNF493 AKAP12 DLEC1 LGALS12
CPA4 NRXN1 PREX2 COL14A1 ZNF681 FREM2 CELSR1 ANK3 SLC16A10 FOS PDE1C CDH19 IFI44L ZNF578 CFH PDGFRA CADPS2 HYDIN ABCA13 ZNF90 ZNF99 SVEP1 HOOK1 ZNF43 KIF5C
KLF4 LPAR1 SNTG2 PCDH7 CNTNAP2 PMEL RIPOR2 FAT1 FBN2 FMN2 SERPINB8 C3 CYP21A2 CSMD1 ZFP42 VCAN KDR NBEA ZNF483 CES1 AHNAK2 ZNF729 CHD6 FZD9 ZNF85
DMD ADAMTS5 ZNF737 ARHGAP42 AOX1 DPP6 GREB1 VSIG2 CACNA1A FGF13 ZNF253 SYTL2 GPM6B SORBS1 LRIG1 FXYD6 ZFPM2 ABCB1 TSHZ2 KIT UNC5D FLRT2 PTP4A3 GABRB3 EFEMP1
QPCT ZNF107 EPHA4 IGFBP5 SLC2A3 BHLHE40 SYNE1 COL1A1 MRTFA RYR1 POLR2D RUNX1T1 SEMA3A SLC4A4 CXXC1 CHRDL1 DDR2 MED12L LHFPL3 PKHD1L1 CNTN1 FBLN5 CDH6 ZNF528 RASGRP2
LRP1B TINAGL1 FBLN2 NAV3 GAS7 PTPRT PDE4DIP RELN CXCL12 SALL1 ARHGAP20 TET1 NRCAM GFRA1 ZNF717 CXCR4 F5 ATP1A2 PTPRZ1 CDH11 PIEZO2 ZNF429 NEB KMT2C CPAMD8
ZNF486 HECA TRANK1 NRXN3 AKAP6 DNAH11 CYP1B1 METAP2 CACNA1B TOX4 TCF7L2 ZNF667 MUC16 ZFHX4 DDX11 SPON1 FOSB GPX3 CLDN10 DPYSL2 TRIM58 NR5A2 COLEC11 COL11A1 TGFBR3
PCDHGA5 TENM1 SVIL UGT8 ZNF98 BMP7 PPP1R9A MTUS1 FLNC FMO4 RORA CDH2 PRUNE2 CUBN LRP4 NLGN1 NFIA SDK1 FAT3 SULF1 FRAS1 ARID5B PAEP ZNF727 XK
DCN EDNRB SMIM29 IQGAP2 FMN1 MYO3A RYR3 MYL9 NEGR1 PTPRD FLT1 HERC5 ZIK1 CLSTN2 NRK OSER1 ST6GAL2 LRP2 NR4A2 TENT5C CDH8 NEFH NOVA1 HSPA2 NELL2
THSD7A MEST SLITRK2 NCKAP5 HMCN1 SLCO4C1 COL9A3 GASK1B CHEK2 NPTX2 DNAH9 ZNF736 PLXNA4 COL3A1 GUCY1A1 CHD7 ANO5 HIF3A LAMA2 GHR ATRNL1 ELAPOR1 ZNF93 ZNF880 SYNE2
KCNN3 DST ST8SIA1 TRHDE ERC2 LRRK2 SEMA6A SAMD9 SEMA5A ERBB4 CNTN4 ACAN TRPM2 DOCK4 DLK1 NTRK2 NPRL3 RIMS2 TFCP2L1 ZNF273 PTPRN2 PTGS2 SFMBT2 ITIH5 ZEB2
CRABP1 HDAC9 PCSK5 MAMDC2 ZNF135 KCNH2 COL5A2 SYNPO2 MPP2 FCGBP RNF150 OBSCN EPAS1 EDIL3 ZNF100 PAPPA NR4A3 ADGRL3 CACNA1C KLF2 GPC3 LUM CYRIA PLCXD3

Transcription factor: ZNF208 (zinc finger protein 208)
